desquamative interstitial pneumonia
Rattus norvegicus, Rat Genome Database disease ontology annotations

An idiopathic interstitial pneumonia that is characterized by the accumulation of bronchiolocentric alveolar macrophages in alveolar spaces and interstitial inflammation and involves mild bronchiolar fibrosis and chronic inflammation.

Identifier: DOID:0050158
Synonyms: DIP; familial desquamative interstitial pneumonia; familial desquamative interstitial pneumonitis; ILD, DESQUAMATIVE; Interstitial Lung Disease, Desquamative; RBILD
Parent terms: is a idiopathic interstitial pneumonia; is a interstitial lung disease; is a genetic disease
Evidence codes: ISS sequence or structural similarity

Genes annotated directly (1):
- Sftpc (surfactant protein C): ISS from MouseDO
